Transcription factor: ZGPAT (zinc finger CCCH-type and G-patch domain containing)
Species: Homo sapiens
Database: ChEA3 tissue library, urinary
Content: genes co-expressed with the factor in samples of this tissue

Co-expressed genes (300):
LIME1, CISD3, RP4-583P15.15, DCXR, SDSL, ASPDH, NAGLU, TST, SCRN2, TMEM82, ISOC2, MACROD1, HDHD3, HACL2, TM4SF5, DHDH, PRAP1, PRR5, SIGIRR, GCHFR, MIOX, FBXL15, AVP, ENPP7, MFSD12,
SLC34A3, SLC2A4RG, TMEM120A, KHK, REEP6, ECHS1, DECR2, SLC67A1, HSD17B14, LGALS2, SELENOO, GLTPD2, ACY3, HAAO, ACADS, MCRIP2, LHPP, GAMT, FOLR1, MPND, C16orf86, PXMP2, NUDT8, PPP1R16A, GCDH,
HEXIM2, RENBP, SLC39A5, GPT, PCYT2, DPEP1, TKFC, PEX11G, UBXN6, LDHD, ACSF2, PAOX, SUSD2, ANTKMT, PRODH2, ASB13, PDZK1IP1, TRAPPC6A, SARDH, CRYBB3, MSRB1, C8orf82, DAO, GHDC, ERICH4,
SPHK2, APOM, SLC25A10, FUOM, PEPD, AZGP1, FAM151A, MRPL41, NEURL2, SAT2, FAAH, NECAB2, ACBD4, RBP5, DHRS4, SMIM24, AMDHD2, AC009014.3, ACOT4, APOE, NAGS, ACOT8, PROC, NAT8B, SLC39A4,
AKR7A2, DNPH1, MT1H, TMEM174, MT1F, GPD1, URAHP, ROGDI, TBC1D13, RP11-478H13.4, ASL, HPD, SLC22A6, PCK2, RAB11FIP3, MSRA, TEKTIP1, EEFSEC, SURF1, FKBP2, GRHPR, ECHDC3, CDHR5, PC, DPP7,
SNTA1, FN3K, PROZ, SLC33A2, AMN, SLC25A42, C1orf122, ACY1, FBXL9P, TCN2, ACP5, PTH1R, AKR7A3, ASS1, GALK1, SERPINF2, MT1G, DPM3, TTC38, ECI1, GJB1, NAPSA, ARSA, FBXW5, NAT8,
NDUFB7, ENDOG, TMEM86A, NAPRT, QDPR, SUSD3, FBP1, RTKN, SLC22A11, SLC22A12, CCS, ZNF524, MTHFS, NDUFV1, SLC13A2, PARP10, CSDC2, COX14, GPAA1, RSPH14, AGMAT, GSTA2, UCN3, SHARPIN, SLC7A9,
ACAA1, HSD17B8, RPSAP70, ALDH4A1, ENTPD8, ZNF784, CES2, GSTA1, FOLH1B, HNF1A, SMPD1, PIPOX, TREH, SLC66A2, FIS1, HPN, AC006033.22, NUCB1, TRPV4, CHLSN, SLC6A18, CRAT, CHST13, DDC, MIR1199,
ESPN, SLC22A8, SLC22A7, ABHD14B, FAHD1, GTPBP6, NHERF4, SLC6A19, GGACT, TMT1B, ALKBH7, LAMTOR5, PMM1, ADGRG5, CRYM, TMEM150A, BLOC1S1, CA4, AGTRAP, RILP, GGT1, STPG3, NDUFA13, SUCLG1, GPX3,
SLC22A13, HINT2, ADM2, CYP27A1, AOC1, SLC23A1, CALML4, PRADC1, SDF4, PKLR, DDO, HDAC11, MGMT, DHRS4L2, DEFB1, ALDOB, HAO2, PDF, NAPA, SPR, MCAT, OGDHL, FUT6, CCDC106, HABP4,
CYP4F2, RNF224, HOGA1, ESRRA, ALAD, KCNAB2, XPNPEP2, SLC67A1-AS, SLC5A10, RHBDD2, SPNS3, LRPAP1, TOLLIP, DNAJC30, ECH1, TRADD, FXYD2, CRB3, VPS28, BRI3, RP11-89K18.1, MLXIPL, SLC13A3, FAM174C, DHRS12,
SLC6A13, UPB1, COX6A2, PMVK, CTXN3, ABCC6, BCKDHA, ECSIT, IL17RC, TOM1, CHMP2A, GSDMD, PCSK1N, TMED1, IPO13, NR1H2, ACOT2, PLAAT2, PNMA6A, CYBA, TPRG1L, CRYL1, SLC7A7, SLC7A8, PEBP4
